orofacial cleft 8
Mus musculus, Alliance of Genome Resources disease annotations

An orofacial cleft that has material basis in heterozygous mutation in the TP63 gene on chromosome 3q28.

Identifier: DOID:0080401
Parent terms: is a orofacial cleft
Evidence codes: IEA electronic annotation

Associated genes (1):
- Trp63 (transformation related protein 63): implicated via orthology, IEA based on TP63 (Hsa)
